meiotic spindle pole
Bos taurus, Gene Ontology annotations

Either of the ends of a meiotic spindle, a spindle that forms as part of meiosis, where spindle microtubules are organized; usually contains a microtubule organizing center and accessory molecules, spindle microtubules and astral microtubules.

Identifier: GO:0090619
Parent terms: is a spindle pole; part of meiotic spindle
Aspect: cellular component
Evidence codes: IBA biological aspect of ancestor; IEA electronic annotation

Genes annotated directly (2):
- CNTRL (centriolin): located in, IEA
- KASH5 (KASH domain containing 5): is active in, IBA
